Organism: Mus musculus
Source: Rat Genome Database disease ontology annotations
Evidence codes: IAGP association of genotype and phenotype; IMP mutant phenotype; ISO sequence orthology

Genes annotated directly (1):
- Tmem67 (transmembrane protein 67): IAGP PMID:19211713; IMP PMID:26035863; ISO from CTD; 7 more

Disease: Meckel syndrome 3
A Meckel syndrome that has material basis in an autosomal recessive mutation of the TMEM67 gene on chromosome 8q22.1.
Identifier: DOID:0070117
Synonyms: Meckel-Gruber Syndrome, Type 3; Meckel syndrome type 3; MKS3
Parent terms: is a Meckel syndrome; is a polycystic kidney disease; is a Encephalocele; is a Ciliary Motility Disorders
